# translation

Organism: Nakaseomyces glabratus CBS 138
Source: Gene Ontology annotations
Aspect: biological process
Evidence codes: IEA electronic annotation

The cellular metabolic process in which a protein is formed, using the sequence of a mature mRNA or circRNA molecule to specify the sequence of amino acids in a polypeptide chain. Translation is mediated by the ribosome, and begins with the formation of a ternary complex between aminoacylated initiator methionine tRNA, GTP, and initiation factor 2, which subsequently associates with the small subunit of the ribosome and an mRNA or circRNA. Translation ends with the release of a polypeptide chain from the ribosome.

Genes annotated directly: acts upstream of or within, IEA (122):
- CAGL0F08943g
- CAGL0K06061g
- CAGL0C01435g
- CAGL0G08173g
- CAGL0I02706g
- CAGL0F01683g
- CAGL0I08481g
- CAGL0G07205g
- CAGL0G02079g
- CAGL0J03498g
- CAGL0M09603g
- CAGL0K12826g
- CAGL0H08976g
- CAGL0K12056g
- MRPL4 (mitochondrial 54S ribosomal protein uL29m)
- CAGL0K08382g
- CAGL0K07414g
- CAGL0G09713g
- CAGL0K00671g
- CAGL0J03234g
- CAGL0G01078g
- CAGL0L00451g
- CAGL0F04411g
- CAGL0L04510g
- CAGL0J02354g
- CAGL0F02695g
- CAGL0M01100g
- RPS11B
- CAGL0L04532g
- CAGL0M02497g
- CAGL0H03883g
- CAGL0B01793g
- CAGL0H04691g
- CAGL0H00462g
- CAGL0L06886g
- CAGL0L08734g
- CAGL0J00737g
- CAGL0L04840g
- CAGL0K11044g
- CAGL0D05412g
- CAGL0M13585g
- CAGL0B01203g
- CAGL0D05214g
- RPL9B
- CAGL0L08114g
- CAGL0H08734g
- RPL9A (60S ribosomal protein uL6)
- CAGL0M08118g
- CAGL0J11198g
- CAGL0M10329g
- RPL16A
- CAGL0M10241g
- CAGL0J02838g
- CAGL0G02475g
- CAGL0H04565g
- CAGL0G01826g
- CAGL0B01815g
- RPS12 (40S ribosomal protein eS12)
- CAGL0H05511g
- CAGL0K06567g
- CAGL0D00858g
- CAGL0G06776g
- CAGL0K01045g
- CAGL0B02167g
- CAGL0L08118g
- CAGL0I01804g
- CAGL0M02695g
- CAGL0C01947g
- CAGL0M06523g
- CAGL0B04257g
- CAGL0A03388g
- CAGL0A04521g
- CAGL0G06490g
- CAGL0J09086g
- CAGL0G03575g
- CAGL0F01045g
- CAGL0K04587g
- CAGL0M02849g
- CAGL0I00792g
- CAGL0K03135g
- CAGL0J11220g
- CAGL0E01991g
- CAGL0G07953g
- CAGL0E06314g
- CAGL0L08110g
- CAGL0M03883g
- CAGL0M00814g
- CAGL0M03861g
- CAGL0E02013g
- CAGL0J11330g
- CAGL0D00616g
- CAGL0H05643g
- CAGL0J05478g
- CAGL0F02937g
- CAGL0F09031g
- CAGL0K06149g
- CAGL0H04521g
- CAGL0M08338g
- RPL28 (60S ribosomal protein uL15)
- CAGL0K02123g
- CAGL0L06732g
- CAGL0A03278g
- CAGL0L04070g
- CAGL0G05027g
- CAGL0J05258g
- CAGL0L04224g
- CAGL0G07931g
- CAGL0C04807g
- RML2 (mitochondrial 54S ribosomal protein uL2m)
- CAGL0L10824g
- CAGL0K02717g
- CAGL0M12408g
- CAGL0K10906g
- CAGL0G05940g
- CAGL0A00979g
- CAGL0F07073g
- CAGL0G07227g
- CAGL0L11462g
- CAGL0M06303g
- MNP1 (mitochondrial 54S ribosomal protein bL12m)
- CAGL0I03036g
- CAGL0M06501g

Further genes annotated to more specific terms (294):
tT(AGU)5, CAGL0G09581g, tI(AAU)2, CAGL0H05907g, tD(GUC)6, CAGL0I07579g, tW(CCA)3, CAGL0I09548g, tS(UGA)3mt, CAGL0E03520g, tV(AAC)5, tG(GCC)8, tI(AAU)3, tK(UUU)4mt, CAGL0D03542g, tM(CAU)7, tS(AGA)1, tY(GUA)7mt, tQ(UUG)4, tH(GUG)6, tT(AGU)4, CAGL0J07678g, tS(GCU)4mt, tE(UUC)2, CAGL0E04400g,
CAGL0F05027g, ACO2, tL(CAA)8, tM(CAU)2, CAGL0H09372g, tV(AAC)9, CAGL0K11726g, tW(UCA)1mt, tK(CUU)8, tK(CUU)4, tA(AGC)2, tK(CUU)3, tE(UUC)1, tV(AAC)6, tN(GUU)3, tS(AGA)4, tR(ACG)4, tS(AGA)5, tW(CCA)5, CAGL0I08723g, tT(UGU)1, tK(CUU)5, tP(UGG)8mt, tL(UAA)4mt, tL(UAG)3,
tC(GCA)1, tD(GUC)1, CAGL0B03927g, tA(AGC)10, TIF5, GCN3, tN(GUU)10mt, CAGL0L12606g, tA(AGC)6, tL(CAA)3, tQ(UUG)6, tT(AGU)1, tT(AGU)2, tG(GCC)4, TEF1, tK(CUU)12, KRS1, tT(UGU)3, tK(CUU)6, tT(AGU)7, tT(UAG)1mt, tI(UAU)2, tE(UUC)8, CAGL0G01881g, tQ(CUG)1,
tQ(UUG)5, tV(UAC)1, tL(CAA)6, tA(UGC)2, CAGL0F01529g, tY(GUA)1, tF(GAA)5, tR(UCU)5, TIF34, tL(CAA)2, CAGL0J07744g, tR(CCG)1, tD(GUC)9, tV(AAC)8, tL(CAA)4, tR(UCU)1, tH(GUG)5, tA(AGC)8, tG(GCC)12, tR(UCU)10mt, tF(GAA)7mt, tA(UGC)5, tY(GUA)2, tG(GCC)10, CAGL0L06754g,
tS(AGA)7, tS(AGA)2, tL(UAA)1, CAGL0F08459g, tE(UUC)7, CAGL0A02090g, tS(AGA)3, tT(AGU)8, tD(GUC)10mt, tN(GUU)6, tC(GCA)2, tE(UUC)9, tA(AGC)7, tV(AAC)10, CAGL0J03652g, tT(AGU)9, CAGL0E02123g, tP(UGG)7, tQ(UUG)2, tP(UGG)1, tN(GUU)2, tP(AGG)1, tR(ACG)2, tV(AAC)1, tE(UUC)4,
tG(GCC)9, tH(GUG)1, tR(UCU)7, tH(GUG)3, tL(CAA)5, tF(GAA)2, tI(AAU)9, CAGL0C01221g, tA(AGC)9, tR(UCU)9, tI(GAU)1mt, tM(CAU)4, tK(CUU)7, tW(CCA)2, tN(GUU)5, tR(UCU)8, tG(GCC)1, tK(UUU)1, tR(UCU)4, tG(CCC)1, tD(GUC)7, tM(CAU)8mt, tT(UGU)2, tR(ACG)3, tP(UGG)2,
tS(GCU)1, tS(GCU)3, CAGL0E00715g, tL(CAA)1, tL(UAA)2, tG(GCC)7, tT(AGU)3, tI(AAU)8, CAGL0L10978g, CAGL0L12760g, tK(CUU)10, tV(AAC)2, tR(UCU)6, CAGL0H02409g, tW(CCA)4, tV(CAC)1, tT(CGU)1, tA(AGC)1, tR(ACG)1, tG(UCC)1, tA(AGC)4, SSU, tQ(UUG)3, tY(GUA)5, tV(UAC)3mt,
tE(CUC)1, tP(UGG)6, CAGL0K07832g, tI(AAU)5, tK(UUU)3, tQ(CUG)2, CAGL0L08030g, tG(UCC)2, CAGL0A02189g, CAGL0A02112g, tN(GUU)8, tG(GCC)11, tE(CUC)2, CAGL0A03168g, tA(UGC)4, tL(CAA)7, tD(GUC)4, tC(GCA)3, tM(CAU)1, tL(UAA)3, CAGL0G01364g, tF(GAA)3, tE(CUC)3, tE(UUC)3, tR(UCU)3,
tM(CAU)9mt, tN(GUU)9, tS(AGA)9, tA(UGC)3, CAGL0I05104g, TEF3, tP(UGG)5, CAGL0F01133g, tS(UGA)2, tR(UCU)2, tG(GCC)3, CAGL0G09669g, tL(UAG)1, CAGL0G03091g, tH(GUG)7mt, CAGL0A01760g, tP(UGG)4, CAGL0H05775g, tF(GAA)1, CAGL0B01837g, tF(GAA)4, tL(GAG)1, tG(GCC)2, tN(GUU)4, tN(GUU)7,
tI(AAU)1, SUP35, tS(CGA)1, tN(GUU)1, tY(GUA)3, CAGL0M12991g, tL(UAG)2, CAGL0H00957g, tM(CAU)3, tQ(UUG)7mt, tA(UGC)6mt, tF(GAA)6, tD(GUC)5, CAGL0G03311g, tV(AAC)4, tS(GCU)2, tD(GUC)2, tS(AGA)8, tY(GUA)4, tG(GCC)6, tG(GCC)5, tK(CUU)11, tA(AGC)5, CAGL0H08602g, CAGL0A01980g,
CDC33, tL(UAG)4, tE(UUC)10mt, CAGL0M08624g, tS(AGA)6, tH(GUG)4, tK(CUU)1, CAGL0J10230g, VAR1, tH(GUG)2, tY(GUA)6, tI(AAU)4, tV(AAC)7, tD(GUC)8, CAGL0L02915g, tT(AGU)6, tI(AAU)6, tQ(UUG)1, tV(AAC)3, tE(UUC)6, tK(UUU)2, tI(UAU)1, tK(CUU)9, tM(CAU)6, tK(CUU)2,
tD(GUC)3, tP(UGG)3, tG(UCC)3mt, CAGL0H05049g, tV(UAC)2, CAGL0K08888g, CAGL0D06556g, tW(CCA)1, LSU, tT(UGU)4mt, tE(UUC)5, tM(CAU)5, tR(CCU)1, tC(GCA)4mt, tI(AAU)7, tA(UGC)1, tA(AGC)3, tS(UGA)1, CAGL0K06391g

Identifier: GO:0006412
Synonyms: protein translation
Parent terms: is a macromolecule biosynthetic process; is a protein metabolic process; part of protein biosynthetic process
Child terms with annotated genes: cytoplasmic translation (222); translational initiation (16); translational elongation (236); translational termination (4); tRNA aminoacylation for protein translation (31); mitochondrial translation (32)
